# L-histidine biosynthetic process

Organism: Pseudomonas aeruginosa PAO1
Source: Gene Ontology annotations
Aspect: biological process
Evidence codes: IBA biological aspect of ancestor; IEA electronic annotation

The chemical reactions and pathways resulting in the formation of L-histidine, 2-amino-3-(1H-imidazol-4-yl)propanoic acid.

Genes annotated directly: involved in, IEA; IBA (8):
- hisA (1-(5-phosphoribosyl)-5-[(5-phosphoribosylamino)methylideneamino] imidazole-4-carboxamide isomerase)
- hisB (imidazoleglycerol-phosphate dehydratase)
- hisD (histidinol dehydrogenase)
- hisE (phosphoribosyl-ATP pyrophosphatase)
- hisG (ATP phosphoribosyltransferase)
- hisH1 (imidazole glycerol phosphate synthase subunit HisH)
- hisH2 (imidazole glycerol phosphate synthase subunit HisH)
- hisI (phosphoribosyl-AMP cyclohydrolase)

Genes annotated directly: involved in, IEA (6):
hisC1, hisC2, hisF1, hisF2, PA0335, PA4939

Identifier: GO:0000105
Synonyms: histidine anabolism; histidine biosynthesis; histidine formation; histidine synthesis
Parent terms: is a amino acid biosynthetic process; is a aromatic amino acid biosynthetic process; is a imidazole-containing compound metabolic process; is a proteinogenic amino acid biosynthetic process
